Organism: Homo sapiens
Source: miEAA, miRTarBase mature

microRNAs (7):
hsa-miR-548e-5p, hsa-miR-7-1-3p, hsa-miR-3166, hsa-miR-136-5p, hsa-miR-127-5p, hsa-miR-7-2-3p, hsa-miR-432-5p

microRNA set: PCLO
